Disease: Coffin-Siris syndrome 6
Species: Homo sapiens
Database: Alliance of Genome Resources disease annotations
Description: A Coffin-Siris syndrome that is characterized by short stature, sparse hair, mild to severe intellectual disability, coarse facial features, and variable behavioral anomalies and that has material basis in heterozygous mutation in the ARID2 gene on chromosome 12q12.
Identifier: DOID:0080297
Synonyms: ARID2-RELATED BAFOPATHY; ARID2-RELATED CONDITION; ARID2-RELATED DISORDERS; CSS6
Parent terms: is a Coffin-Siris syndrome
Evidence codes: IAGP association of genotype and phenotype

Associated genes (1):
- ARID2 (AT-rich interaction domain 2): implicated, IAGP
